Organism: Mus musculus
Source: miEAA, GO Annotations indirect mature

microRNAs (6):
mmu-miR-129-5p, mmu-miR-3088-3p, mmu-miR-30a-5p, mmu-miR-30c-5p, mmu-miR-433-3p, mmu-miR-5101

microRNA set: negative regulation of cardiocyte differentiation (GO:1905208)
